Eisenibacter elegans: curated Gene Ontology annotations
Source: UniProt-GOA
Evidence codes: ISS sequence or structural similarity

cytoplasm (cellular component, GO:0005737)
- gyrB (DNA gyrase subunit B): located in, ISS
